GO term: glyoxalase (glycolic acid-forming) activity
Species: Homo sapiens
Database: Gene Ontology annotations
Description: Catalysis of the reaction: glyoxal + H2O = glycolic acid. Catalysis occurs in the absence of a cofactor.
Identifier: GO:1990422
Parent terms: is a hydro-lyase activity
Aspect: molecular function
Evidence codes: IDA direct assay

Genes annotated directly (1):
- PARK7 (Parkinsonism associated deglycase): enables, IDA PMID:31653696
